Organism: Homo sapiens
Source: Harmonizome dataset PFOCR Pathway Figure Associations 2024
Set type: pathway
Association: protein-pathway associations extracted from figures in published literature
Measurement: association by literature curation

Genes (31):
ATG10, ATG3, ATG4B, ATG5, ATG7, BAK1, BAX, BCL2, CENPE, DAPK1, DISC1, EGFR, GNAI1, GNAI2, GNAI3, INSC, KIF15, MAP1B, MAPK1, MTOR, NBR1, NDEL1, PARP1, PI3, PTEN,
RGS19, TP53, TSC2, UVRAG, WDFY3, XRCC3

Gene list: PMC3046063__F7
Proposed working model and protein-protein interaction map (Pathway Figure Optical Character Recognition, )
Study: PMC3046063
Link: https://pfocr.wikipathways.org/figures/PMC3046063__F7.html
